inviable curved septated vegetative cell
Schizosaccharomyces pombe, PomBase single-locus phenotype annotations

A cell morphology phenotype observed in the vegetative growth phase of the life cycle in which a cell is inviable, is curved along the long axis, and has one or more septa.

Identifier: FYPO:0002282
Synonyms: inviable curved septated cell during vegetative growth; lethal; curved septated vegetative cell
Parent terms: is a inviable curved vegetative cell; is a inviable septated vegetative cell with abnormal cell morphology
Child terms with annotated genes: inviable branched, curved, elongated vegetative cell (7)

Genes whose perturbation gives this phenotype (3):
- lsd2 (histone demethylase SWIRM2): lsd2delta (deletion, microscopy) PMID:23697806
- med8 (RNA polymerase II mediator complex subunit Med8): med8delta (deletion, microscopy) PMID:23697806
- pmc4 (mediator complex subunit Med4): pmc4delta (deletion, microscopy) PMID:23697806

Further genes annotated to more specific terms (7):
- alp11 (tubulin-specific chaperone cofactor B)
- mcs2 (transcription factor TFIIH complex cyclin Mcs2)
- med7 (mediator complex subunit Med7)
- med9 (protein Med9)
- mtr10 (karyopherin Mtr10)
- srb6 (mediator complex subunit Med22)
- srb7 (mediator complex subunit Med21)
